Organism: Mus musculus
Source: miEAA, GO Annotations indirect mature

microRNAs (130):
- mmu-miR-130b-3p
- mmu-miR-466a-5p
- mmu-miR-466i-5p
- mmu-miR-882
- mmu-miR-7a-1-3p
- mmu-miR-706
- mmu-miR-743a-3p
- mmu-miR-185-5p
- mmu-miR-743b-3p
- mmu-miR-1912-3p
- mmu-miR-3098-3p
- mmu-miR-686
- mmu-miR-1264-3p
- mmu-miR-223-3p
- mmu-miR-145a-5p
- mmu-miR-466e-3p
- mmu-miR-128-3p
- mmu-miR-7a-2-3p
- mmu-miR-5125
- mmu-miR-19b-3p
- mmu-miR-1187
- mmu-miR-466i-3p
- mmu-miR-467f
- mmu-miR-874-3p
- mmu-miR-466a-3p
- mmu-miR-340-5p
- mmu-miR-467g
- mmu-miR-211-5p
- mmu-miR-1904
- mmu-miR-669n
- mmu-miR-466p-5p
- mmu-miR-876-5p
- mmu-miR-339-5p
- mmu-miR-329-3p
- mmu-miR-3473c
- mmu-miR-466c-3p
- mmu-miR-672-3p
- mmu-miR-29c-3p
- mmu-miR-1968-5p
- mmu-miR-466l-5p
- mmu-miR-3086-3p
- mmu-miR-152-3p
- mmu-miR-669f-3p
- mmu-miR-665-3p
- mmu-miR-1958
- mmu-miR-200c-3p
- mmu-miR-1192
- mmu-miR-15a-5p
- mmu-miR-804
- mmu-miR-297a-5p
- mmu-miR-124-3p
- mmu-miR-26a-5p
- mmu-miR-181a-5p
- mmu-miR-344-3p
- mmu-miR-297b-3p
- mmu-miR-5098
- mmu-miR-466d-5p
- mmu-miR-19a-3p
- mmu-miR-362-3p
- mmu-miR-466n-3p
- mmu-miR-324-3p
- mmu-miR-301b-3p
- mmu-miR-741-3p
- mmu-miR-338-3p
- mmu-miR-466p-3p
- mmu-miR-466e-5p
- mmu-miR-544-3p
- mmu-miR-3102-5p
- mmu-miR-34b-5p
- mmu-miR-758-3p
- mmu-miR-187-3p
- mmu-miR-186-5p
- mmu-miR-195a-5p
- mmu-miR-669m-3p
- mmu-miR-343
- mmu-miR-425-5p
- mmu-miR-495-3p
- mmu-miR-148b-3p
- mmu-miR-148a-3p
- mmu-miR-1199-5p
- mmu-miR-339-3p
- mmu-miR-143-3p
- mmu-miR-3970
- mmu-miR-5135
- mmu-miR-466d-3p
- mmu-miR-7b-5p
- mmu-miR-328-3p
- mmu-miR-466b-3p
- mmu-miR-451a
- mmu-miR-683
- mmu-miR-298-5p
- mmu-miR-9-5p
- mmu-miR-3473a
- mmu-miR-149-5p
- mmu-miR-684
- mmu-miR-592-5p
- mmu-miR-129-5p
- mmu-miR-136-5p
- mmu-miR-377-3p
- mmu-miR-692
- mmu-miR-17-5p
- mmu-miR-30e-5p
- mmu-miR-130a-3p
- mmu-miR-712-5p
- mmu-miR-709
- mmu-miR-362-5p
- mmu-miR-135a-5p
- mmu-miR-3089-5p
- mmu-let-7b-5p
- mmu-miR-466q
- mmu-miR-466o-3p
- mmu-miR-29a-3p
- mmu-miR-5101
- mmu-miR-363-5p
- mmu-miR-24-3p
- mmu-miR-323-5p
- mmu-miR-301a-3p
- mmu-miR-346-5p
- mmu-miR-29b-3p
- mmu-miR-155-5p
- mmu-miR-203-3p
- mmu-miR-703
- mmu-miR-466k
- mmu-miR-541-5p
- mmu-miR-205-5p
- mmu-miR-466m-3p
- mmu-miR-669c-3p
- mmu-miR-1195
- mmu-miR-466f-3p
- mmu-miR-204-5p

microRNA set: presynaptic modulation of chemical synaptic transmission (GO:0099171)
